Organism: Homo sapiens
Source: MSigDB 2026.2.Hs, GO biological process

Members (297):
ABL1 ACKR3 ADCY10 AEN AIFM1 AKT1 APAF1 APP ARHGEF2 ARL6IP5 ARMC10 ATAD5 ATF2 ATF4 ATM ATP2A1 ATP2A3 BAD BAG5 BAG6 BAK1 BAX BBC3 BCAP31 BCL2
BCL2A1 BCL2L1 BCL2L10 BCL2L11 BCL2L12 BCL2L2 BCL3 BCLAF1 BECN1 BID BIRC2 BIRC3 BNIP3 BOK BRCA1 BRSK2 CA3 CARD8 CASP2 CASP3 CASP4 CASP6 CASP7 CASP9 CAV1
CCAR2 CD24 CD44 CD74 CDIP1 CDKN1A CDKN2D CEBPB CHAC1 CHEK2 CIDEB CLU COA8 CREB3 CREB3L1 CRIP1 CTNNB1 CUL1 CUL2 CUL3 CUL4A CUL5 CXCL12 CYCS CYLD
CYP1B1 DAB2IP DAPK2 DAXX DDIAS DDIT3 DDIT4 DDX3X DDX5 DIABLO DNAJA1 DNAJC10 DYRK2 E2F1 EIF2AK3 EIF5A ENO1 EP300 EPHA2 EPO ERN1 ERN2 ERO1A ERP29 FBH1
FBXO7 FBXW7 FCGR2B FGF2 FHIT FIS1 FNIP2 FYN FZD1 G2E3 GATA4 GSDME GSK3B GSKIP HERPUD1 HIC1 HIF1A HINT1 HIP1R HIPK1 HIPK2 HSPA1A HSPB1 HSPE1 HTRA2
HYOU1 IER3 IFI16 IFI27 IFI27L1 IFI27L2 IFI6 IKBKE IKBKG IL10 ING2 INS ITPR1 JAK2 JMY KDM1A LAPTM5 LCK LGALS12 LRRK2 MAGEA3 MAP2K1 MAP2K4 MAP3K5 MAPK7
MARCHF7 MCL1 MDM2 MDM4 MIF MIR132 MIR133A1 MIR15A MIR16-1 MIR17 MIR186 MIR195 MIR19A MIR21 MIR27B MIR29B1 MIR92A1 MLLT11 MMP2 MMP9 MOAP1 MSH6 MSX1 MUC1 MYBBP1A
MYC NACC2 NCK1 NCK2 NFE2L2 NHERF1 NKX3-1 NLRP1 NME5 NOC2L NOL3 NONO NUPR1 OPA1 P4HB PARK7 PARL PARP1 PDCD10 PDCD5 PDK1 PDK2 PHLDA3 PIK3CB PINK1
PLAUR PMAIP1 PML POU4F1 POU4F2 PPEF1 PPIA PPIF PPP1R13B PPP1R15A PPP2R5C PRKCD PRKDC PRKN PRNP PRODH PTGS2 PTPMT1 PTPN1 PTTG1IP PYCARD PYCR1 QRICH1 RACK1 RIPK1
RNF183 RNF186 RPL26 RPS27L RPS3 RPS7 RRP8 S100A8 S100A9 SCN2A SELENOK SELENOS SEPTIN4 SFN SFPQ SFRP2 SGMS1 SIAH1 SIRT1 SIVA1 SNAI1 SNAI2 SNW1 SOD1 SOD2
SRC STK11 STK24 STK25 STYXL1 SYVN1 TAF6 TAF9 TAF9B TMBIM6 TMEM109 TMEM117 TMEM161A TMEM238L TNF TNFRSF10B TNFRSF1A TNFRSF1B TOPORS TP53 TP53BP1 TP53BP2 TP63 TP73 TPT1
TRADD TRAF2 TRAF5 TRAP1 TREM2 TRIAP1 TRIB3 TRIM32 TXNDC12 UACA UBB UBQLN1 URI1 USP28 VNN1 WFS1 WNT1 XBP1 YBX3 ZNF385A ZNF385B ZNF622

Set: GOBP_INTRINSIC_APOPTOTIC_SIGNALING_PATHWAY
intrinsic apoptotic signaling pathway
Exact source: GO:0097193
